Organism: Aspergillus nidulans FGSC A4
Source: Gene Ontology annotations
Aspect: molecular function
Evidence codes: IBA biological aspect of ancestor; IDA direct assay; IEA electronic annotation; IMP mutant phenotype

Genes annotated directly (3):
- ANIA_07490 (MT-A70 family): enables, IBA; IEA
- ANIA_10450 (tRNA (guanine-N2-)-methyltransferase): enables, IBA; IEA
- laeA (protein laeA): enables, IDA PMID:23532849; IMP PMID:16968230; IBA

Genes annotated directly: enables, IEA (46):
ANIA_00134, ANIA_00625, ANIA_00745, ANIA_00757, ANIA_00761, ANIA_01743, ANIA_01751, ANIA_01957, ANIA_02104, ANIA_02398, ANIA_02609, ANIA_03378, ANIA_04008, ANIA_04543, ANIA_04613, ANIA_04774, ANIA_05285, ANIA_05415, ANIA_05539, ANIA_05871, ANIA_06076, ANIA_06638, ANIA_06713, ANIA_06945, ANIA_06952,
ANIA_08073, ANIA_08569, ANIA_10189, ANIA_10829, ANIA_10884, ANIA_10889, ANIA_10940, ANIA_10974, ANIA_11095, asqD, asqN, cicE, dph5, erg6, mpt, P9WEP8, ppm1, ppm2, set2, spb1, trm44

Genes annotated directly: enables, IBA (23):
- AN0656
- ANIA_01203
- ANIA_01566
- ANIA_02165 (protein llmA)
- ANIA_02405
- ANIA_03556 (uncharacterized protein)
- ANIA_03600
- ANIA_03717
- ANIA_03996
- ANIA_04625 (uncharacterized protein)
- ANIA_04974
- ANIA_05091 (protein llmE)
- ANIA_05416 (protein llmD)
- ANIA_05688 (putative cyclopropane-fatty-acyl-phospholipid synthase)
- ANIA_05874 (protein llmG)
- ANIA_06749 (protein llmF)
- ANIA_07175 (uncharacterized protein)
- ANIA_07375 (uncharacterized protein)
- ANIA_07758
- ANIA_07933 (protein llmC)
- ANIA_08833 (protein llmI)
- ANIA_08945 (protein llmB)
- ANIA_10964 (uncharacterized protein)

Further genes annotated to more specific terms (77):
- abd1 (mRNA (guanine-N7)-methyltransferase)
- ANIA_00130 (tRNA(Phe) (4-demethylwyosine(37)-C(7)) aminocarboxypropyltransferase)
- ANIA_00141 (tRNA (uracil(54)-C(5))-methyltransferase)
- ANIA_00219 (SET domain-containing protein)
- ANIA_00288 (putative MYND domain protein)
- ANIA_00690 (SET domain-containing protein)
- ANIA_00808 (Set1-mediated histone H3-K4 methylation subunit Swd1)
- ANIA_00865
- ANIA_01313 (uncharacterized protein)
- ANIA_01445 (protein-histidine N-methyltransferase)
- ANIA_01614
- ANIA_01999 (3-demethylubiquinone-9 3-methyltransferase)
- ANIA_02190 (tRNA(Thr) (cytosine(32)-N(3))-methyltransferase)
- ANIA_02207 (O-methyltransferase)
- ANIA_02557 (uncharacterized protein)
- ANIA_02759
- ANIA_03038 (rRNA 2'-O-methyltransferase fibrillarin-like protein)
- ANIA_03096
- ANIA_03236 (O-methyltransferase)
- ANIA_03313 (dimethyladenosine transferase)
- ANIA_03464 (protein-L-isoaspartate O-methyltransferase)
- ANIA_03537 (O-methyltransferase)
- ANIA_03603 (tRNA (adenine-N(1)-)-methyltransferase)
- ANIA_03851
- ANIA_04443 (5-methyltetrahydropteroyltriglutamate-homocysteine S-methyltransferase)
- ANIA_04541 (putative nicotinamide N-methyltransferase)
- ANIA_04587 (MGMT family protein)
- ANIA_04663 (spermidine synthase)
- ANIA_04764 (putative histone-lysine N-methyltransferase (Ash1))
- ANIA_04918 (uncharacterized protein)
- ANIA_05019 (cobalamin-independent methionine synthase II family protein)
- ANIA_05119 (tRNA (carboxymethyluridine(34)-5-O)-methyltransferase)
- ANIA_05630 (SET domain protein)
- ANIA_05789
- ANIA_05998
- ANIA_06013
- ANIA_06041
- ANIA_06094
- ANIA_06121 (SET domain-containing protein)
- ANIA_06162 (protein-S-isoprenylcysteine carboxyl O-methyltransferase)
- ANIA_06402 (uncharacterized protein)
- ANIA_06568 (ribosomal lysine N-methyltransferase)
- ANIA_07028 (uncharacterized protein)
- ANIA_07264
- ANIA_07340 (uncharacterized protein)
- ANIA_07819 (uncharacterized protein)
- ANIA_07852 (uncharacterized protein)
- ANIA_08531
- ANIA_08849 (25S rRNA (uracil2634-N3)-methyltransferase)
- ANIA_08855 (25S rRNA (adenine2142-N1)-methyltransferase)
- ANIA_08960 (uncharacterized protein)
- ANIA_09098 (protein-lysine N-methyltransferase)
- ANIA_09399 (protein cclA)
- ANIA_09406 (tRNA (guanine26-N2)-dimethyltransferase)
- ANIA_10021 (uncharacterized protein)
- ANIA_10134
- ANIA_10212
- ANIA_10583 (uncharacterized protein)
- ANIA_10721 (RNA methylation protein TRM112)
- ANIA_10909 (uncharacterized protein)
- ANIA_10915 (SET domain-containing protein)
- ANIA_11151 (uncharacterized protein)
- asqK
- choA
- choC
- clrD (protein clrD)
- dot1
- EFM6
- efm7
- rmt2 (protein-arginine N5-methyltransferase)
- rmtA
- set1
- set9
- trm10 (tRNA (guanine(9)-N(1))-methyltransferase)
- trm5
- trm61
- trm8 (tRNA (guanine46-N7)-methyltransferase)

GO term: methyltransferase activity
Catalysis of the transfer of a methyl group to an acceptor molecule.
Identifier: GO:0008168
Parent terms: is a transferase activity, transferring one-carbon groups
Child terms with annotated genes: C-methyltransferase activity (7); N-methyltransferase activity (41); O-methyltransferase activity (26); S-methyltransferase activity (4); RNA methyltransferase activity (31); protein methyltransferase activity (46); S-adenosylmethionine-dependent methyltransferase activity (106); DNA-methyltransferase activity (1); 5,10-methylenetetrahydrofolate-dependent methyltransferase activity (1)
